NRIP3
Homo sapiens, miEAA, miRTarBase mature

microRNAs (70):
- hsa-miR-106a-5p
- hsa-miR-106b-5p
- hsa-miR-1228-5p
- hsa-miR-1229-3p
- hsa-miR-1273h-5p
- hsa-miR-1306-5p
- hsa-miR-142-5p
- hsa-miR-149-3p
- hsa-miR-17-5p
- hsa-miR-192-3p
- hsa-miR-20a-5p
- hsa-miR-20b-5p
- hsa-miR-302c-5p
- hsa-miR-30b-3p
- hsa-miR-30c-1-3p
- hsa-miR-30c-2-3p
- hsa-miR-3122
- hsa-miR-3157-3p
- hsa-miR-3609
- hsa-miR-3689a-3p
- hsa-miR-3689b-3p
- hsa-miR-3689c
- hsa-miR-383-3p
- hsa-miR-3913-5p
- hsa-miR-3929
- hsa-miR-3974
- hsa-miR-4290
- hsa-miR-4433a-3p
- hsa-miR-4457
- hsa-miR-4478
- hsa-miR-450a-1-3p
- hsa-miR-4728-5p
- hsa-miR-4766-5p
- hsa-miR-4768-3p
- hsa-miR-4796-3p
- hsa-miR-485-5p
- hsa-miR-488-3p
- hsa-miR-519d-3p
- hsa-miR-526b-3p
- hsa-miR-541-3p
- hsa-miR-548ah-5p
- hsa-miR-552-5p
- hsa-miR-5590-3p
- hsa-miR-5681a
- hsa-miR-6134
- hsa-miR-624-3p
- hsa-miR-6511a-3p
- hsa-miR-6511b-3p
- hsa-miR-6513-5p
- hsa-miR-654-5p
- hsa-miR-665
- hsa-miR-6730-5p
- hsa-miR-6779-5p
- hsa-miR-6780a-5p
- hsa-miR-6784-3p
- hsa-miR-6785-5p
- hsa-miR-6788-5p
- hsa-miR-6799-5p
- hsa-miR-6862-3p
- hsa-miR-6883-5p
- hsa-miR-6884-5p
- hsa-miR-7106-5p
- hsa-miR-7160-5p
- hsa-miR-7162-3p
- hsa-miR-7854-3p
- hsa-miR-7977
- hsa-miR-874-3p
- hsa-miR-887-5p
- hsa-miR-9-5p
- hsa-miR-93-5p
